Organism: Homo sapiens
Source: Enrichr library Enrichr Users Contributed Lists 2020
Set type: gene lists contributed by users
Resource: https://maayanlab.cloud/Enrichr

Genes (821):
AAAS ABAT ABCA13 ABCB6 ABCG1 ABHD12B ABL2 ABLIM3 ABRA ACER1 ACSL1 ACTB ADAM32 ADAM7 ADAMTS16 ADAMTS17 ADAMTS2 ADAMTSL2 ADAMTSL5 ADH1A ADH1B ADH1C AFAP1L2 AFF2 AFG2A
AFM AFTPH AGTR2 AHCY AHNAK AHR AK5 AKAP12 AKT1S1 ALDH1A2 ALDH3A2 ALPK2 ALPL ALS2 ANGEL1 ANGPT4 ANK3 ANKAR ANKRD11 ANKRD50 ANKS1B ANO10 ANO3 APLP1 ARFGEF2
ARHGAP32 ARHGEF5 ARID1A ARID1B ARMCX5 ASAP3 ASB17 ASCL3 ASH1L ASPHD1 ASTN2 ASXL3 ATAD3A ATAD3B ATAD3C ATF6B ATIC ATM ATP2A2 ATP6AP1L ATP6V1B2 ATRNL1 ATRX B3GNT7 BACH2
BAG4 BANP BARHL2 BAZ1B BCAP29 BCL9 BEND3 BICD1 BMP6 BPTF BRD4 BRF1 BRINP3 C1GALT1 C8orf44-SGK3 CA13 CA7 CABIN1 CACNA1A CACNA1C CAD CADPS CAND1 CAPN9 CASP9
CBLC CBX8 CCAR1 CCDC158 CCDC171 CCDC25 CCDC82 CCNB2 CCNL1 CCR2 CD2 CDC42 CDC42EP3 CDH20 CDH23 CDK13 CDKL2 CDKN1A CDKN3 CDR2 CDYL2 CELF3 CEP170 CEP250 CEP85
CEP95 CES4A CFH CHD4 CHD7 CHKA CHL1 CHST9 CIPC CLIP3 CLPB CLUH CLVS1 CNBD2 CNKSR1 CNOT1 CNTF COL15A1 COL20A1 COL4A2 COL4A3 COL6A6 COLGALT1 COPA COPB2
COPG1 COQ3 CORIN COX18 CPD CPSF1 CPT2 CRLF3 CSF1 CSF2RB CTBP2 CTNNA1 CTNNB1 CTNNBIP1 CTNND1 CTR9 CUL3 CUL4B CUX2 CYP21A1P CYP21A2 CYP2J2 CYP4F11 CYP4F12 CYP4F2
DCHS2 DCLRE1C DCXR DDB1 DDO DDX10 DDX17 DDX51 DDX60 DEF8 DEFB128 DENND2A DFFB DGCR2 DGKA DGUOK DHX38 DLC1 DMBX1 DMXL1 DMXL2 DNAH10 DNAH17 DNAH6 DNAJB1
DNAJC13 DNM1L DNM3 DOCK4 DOK4 DPH6 DPYD DSC1 DSG2 DST DTHD1 DTNA DTX3L DVL3 DYNC2H1 EDC4 EEPD1 EFR3A EHBP1 EIF3H EIF4A2 EIF4E2 EIF5B ELAC2 ELMO2
EML3 EML6 ENKD1 ENPP5 EP300 EPB41L4A EPHA1 EPYC EQTN ERBB2 ERBB3 ERLIN2 ESAM ETS1 ETV3L FA2H FAM110B FAM111A FAM124B FAM135A FAM171B FAM217B FARSB FAT4 FBN1
FBN2 FCHO1 FGF12 FGFR2 FIG4 FLII FLNC FLT4 FMN1 FOXK2 FOXM1 FREM2 FRMD3 FRZB FTSJ3 FYCO1 FZD8 GABRG3 GAD1 GALNT11 GAN GANAB GARNL3 GATA6 GCNT3
GDA GEMIN4 GIT1 GJA10 GLA GLIS3 GLYR1 GNA15 GNE GNPAT GPATCH1 GPN3 GPR156 GPRC5B GPRC5C GPSM2 GRAMD4 GREB1L GRINA GTPBP1 GTPBP4 GZF1 HAS3 HAUS3 HCAR2
HCAR3 HCFC1 HDAC7 HDDC3 HECTD1 HELZ HEPACAM HEPACAM2 HHIPL2 HID1 HIP1 HIRA HIVEP2 HK2 HLTF HMCN1 HOXA10 HSP90AA1 HSP90AA4P HSP90B1 HSP90B2P HSPA8 HTATSF1 HUWE1 HYAL4
IARS2 IFNA1 IFNA10 IFNA13 IFNA14 IFNA16 IFNA17 IFNA2 IFNA21 IFNA4 IFNA5 IFNA6 IFNA7 IFNA8 IFT140 IGDCC4 IGF1R IGF2R IL11 IL11RA IL12RB1 INPP4B INPP5D INPP5F INTS2
INTS6 IPMK IPO4 IQCB1 ITGAE ITGB7 ITPR3 ITPRIPL1 IWS1 JAG1 JAKMIP2 JMJD1C KANSL1 KAT6A KAT6B KBTBD12 KCNA3 KCNH5 KCNJ11 KCNJ15 KCNJ16 KCNQ2 KCTD20 KDM5B KDM6B
KHDC1 KHDC1L KIAA1549 KIF14 KIF1A KIF5A KIF5C KLF2 KLF4 KLHDC4 KMT2C KMT2D KRABD3 KRT1 LAMA1 LAMA5 LAMB2 LAMC1 LARP4 LARS2 LDLR LENG1 LIFR LIG1 LMBRD2
LMTK2 LNX1 LONRF1 LOXL2 LRAT LRP1 LRP1B LRP2 LRRFIP1 LYST LZTR1 MAGEE1 MAK16 MALSU1 MAML2 MAN2A2 MAP2 MAPK8IP3 MASTL MBOAT2 MEA1 MED13L MED20 MEIS2 MGA
MIB2 MIPEP MKRN2 MLF1 MLH1 MPI MPZL3 MREG MRPL28 MTMR3 MTOR MTSS1 MUC17 MUC2 MYBPC2 MYH6 MYH9 MYL2 MYO5A MYO6 MYOF MYRF NAA15 NAB1 NCALD
NCAPD3 NCKAP1 NCKAP5 NCOA1 NCOA3 NDUFA13 NEB NEMF NEURL2 NEURL4 NF1 NFE2L3 NFKB1 NFXL1 NGFR NKTR NLRC3 NLRC5 NLRP2 NLRP7 NOL9 NOMO1 NOMO2 NOMO3 NOP2
NOP58 NOS1 NOS3 NOTCH1 NOX1 NPHP3 NR6A1 NRG1 NRG3 NRROS NSD1 NTM NUB1 NUCB1 NUDC NUP155 NUP62 OBSCN OFD1 OPHN1 OR10H1 OR10H2 OR10H5 OR2B2 OR6C65
OR8B4 OS9 OSBP OSBPL9 OTOA OXR1 PAFAH1B2 PAIP1 PAN3 PAPLN PAPSS1 PCBP2 PCBP3 PCDH1 PCDHA10 PCDHA3 PCDHGA11 PCDHGA2 PDE3B PDE4DIP PDLIM4 PDPN PDZRN4 PELO PES1
PFAS PFKM PFKP PHF20 PHIP PHLDB2 PHRF1 PIAS1 PIGM PIK3CD PIK3R4 PIWIL1 PKP2 PLA2R1 PLBD2 PLCZ1 PLEC PLEKHA5 PLEKHG2 PLEKHM1 PLEKHO2 PLVAP POGZ POLL POLR2F
POLR2M PORCN PPFIA2 PPIL2 PPL PPP1R12A PRDM1 PRDM6 PRKAR2B PRKCH PRKD3 PRKG2 PRODH PRP4K PRSS27 PSEN2 PSMC1 PSME1 PTGFRN PTK7 PTPN11 PTPRD PTPRU PXDN PZP
QTMAN QTRT1 RAB10 RABGAP1L RACGAP1 RAD17 RANBP2 RARS2 RASGRF1 RAVER1 RBFOX2 RBM27 RC3H2 RDH5 RETSAT RFC4 RGL3 RGS20 RIC8A RIMS3 RLBP1 RNF14 RNF141 RNF20 RNF44
RPL15 RPS6KA1 RPS8 RPTN RPUSD4 RRAD RRAGA RRM1 RS1 RUFY2 RUMY1 RUMY2 RUMY3 RUMY4 RYR1 RYR2 RYR3 SACK1G SAMD11 SART1 SBF1 SBNO1 SCAF11 SCN10A SCN1B
SCN4B SCUBE1 SEL1L2 SERHL SERHL2 SERPINA3 SESTD1 SETD3 SF3B1 SGK3 SH3TC2 SI SIGLEC14 SIGLEC5 SIPA1L1 SIRT2 SIX4 SLC12A5 SLC22A1 SLC22A13 SLC27A1 SLC2A10 SLC30A3 SLC30A4 SLC5A2
SLC5A6 SLC6A9 SLC7A14 SLCO1B1 SLCO1B3 SLCO1B7 SMAD2 SMAD4 SMARCC1 SMCHD1 SMCR8 SMNDC1 SMURF2 SNAI3 SNAPC5 SNTB2 SNX13 SNX18 SOS1 SPARCL1 SPATA2 SPATA4 SPATA9 SPG7 SPPL2C
SPRED2 SPRY1 SRRM2 SSC5D SSH2 STAB1 STAG2 STK32A STK38L STXBP5 SULT4A1 SUPT5H SVEP1 SYNM SYT13 SYT15 SYT15B SZRD1 TAB2 TAF1 TAF1L TAF4 TANC2 TARBP1 TARS2
TAS2R14 TAX1BP1 TBC1D4 TBL3 TENM4 TEX14 TFIP11 TGFBR3 TGIF1 THADA THBS2 TLCD2 TLK1 TLK2 TLN1 TM2D2 TM4SF20 TMEM125 TMEM200A TMEM38B TMEM54 TMEM63A TNFRSF10A TNFRSF10B TNFRSF10C
TNFRSF10D TNFRSF21 TNXA TNXB TOB2 TOM1 TOMM40L TOP1MT TOP2B TPTE TPTE2 TRIM28 TRIM41 TRIM47 TRIM58 TRPS1 TSC1 TTK TTLL5 TTN TUBB6 TWF2 UACA UBE2B UBE2H
UBE2R2 UBR3 UBR4 UBR5 UBTF UCHL3 UNC79 USH1C USP34 USP4 USP44 USP46 UVSSA VANGL1 VCAN VPS13B VPS13C VPS33B VPS4B VWA5B1 WAC WDFY4 WDR17 WDR37 WDR45B
WDR6 WDR7 WDR90 WNK2 XPO6 XRCC5 ZBTB17 ZBTB7B ZC3H12C ZC3H6 ZDHHC18 ZEB2 ZFHX4 ZHX1 ZNF117 ZNF121 ZNF174 ZNF221 ZNF248 ZNF267 ZNF268 ZNF284 ZNF292 ZNF346 ZNF445
ZNF484 ZNF490 ZNF496 ZNF521 ZNF595 ZNF623 ZNF638 ZNF646 ZNF683 ZNF704 ZNF707 ZNF708 ZNF716 ZNF718 ZNF726 ZNF728 ZNF732 ZNF836 ZNF841 ZNF90 ZSWIM6

Set: List of CHD genes with de novo mutations
